Organism: Mus musculus
Source: CellMarker 2.0
Tissue: Undefined
Condition: normal

Marker genes (16):
- CD366: company (PMID )
- T-bet: company (PMID )
- Prdm1 (PR domain containing 1, with ZNF domain): company (PMID )
- Lag3 (lymphocyte-activation gene 3): reported as CD223; company (PMID )
- CD279: company (PMID )
- Cd44 (CD44 antigen): company (PMID )
- Klrg1 (killer cell lectin-like receptor subfamily G, member 1): company (PMID )
- Tnfrsf4 (tumor necrosis factor receptor superfamily, member 4): reported as CD134; company (PMID )
- Cd69 (CD69 antigen): company (PMID )
- Id2 (inhibitor of DNA binding 2): company (PMID )
- CD278: company (PMID )
- Tnfrsf8 (tumor necrosis factor receptor superfamily, member 8): company (PMID )
- CD272: company (PMID )
- Il2rb (interleukin 2 receptor, beta chain): reported as CD122; company (PMID )
- Tnfrsf9 (tumor necrosis factor receptor superfamily, member 9): company (PMID )
- Il2ra (interleukin 2 receptor, alpha chain): reported as CD25; company (PMID )

Cell type: Effector T cell, Undefined
Cell Ontology: CL:0000911
